Organism: Mus musculus
Source: Enrichr library MGI Mammalian Phenotype 2017
Set type: genes associated with a phenotype

Genes (9):
- Ccbe1 (collagen and calcium binding EGF domains 1)
- Dstn (destrin)
- Flt4 (FMS-like tyrosine kinase 4)
- Tbx1 (T-box 1)
- Nrp2 (neuropilin 2)
- Pik3ca (phosphatidylinositol-4,5-bisphosphate 3-kinase catalytic subunit alpha)
- Tie1 (tyrosine kinase with immunoglobulin-like and EGF-like domains 1)
- Vegfc (vascular endothelial growth factor C)
- Zbtb46 (zinc finger and BTB domain containing 46)

Set: MP:0008778 abnormal lymphangiogenesis
